Organism: Homo sapiens
Source: miEAA, miRWalk GO mature

microRNAs (137):
- hsa-miR-29b-3p
- hsa-miR-99a-5p
- hsa-miR-19b-1-5p
- hsa-miR-1908-5p
- hsa-miR-615-3p
- hsa-miR-16-5p
- hsa-miR-302c-3p
- hsa-miR-337-3p
- hsa-miR-148b-3p
- hsa-let-7a-5p
- hsa-miR-128-3p
- hsa-miR-324-3p
- hsa-miR-331-3p
- hsa-miR-324-5p
- hsa-miR-143-3p
- hsa-miR-195-5p
- hsa-miR-186-5p
- hsa-miR-17-3p
- hsa-miR-342-5p
- hsa-miR-30b-5p
- hsa-miR-183-5p
- hsa-miR-24-2-5p
- hsa-miR-218-5p
- hsa-miR-1245a
- hsa-miR-20a-5p
- hsa-miR-10a-5p
- hsa-miR-25-3p
- hsa-miR-125b-5p
- hsa-miR-455-3p
- hsa-miR-451a
- hsa-miR-877-5p
- hsa-miR-92a-3p
- hsa-miR-126-3p
- hsa-miR-320a-3p
- hsa-miR-222-3p
- hsa-miR-206
- hsa-miR-145-5p
- hsa-miR-130b-3p
- hsa-miR-1-3p
- hsa-miR-15a-5p
- hsa-miR-141-3p
- hsa-miR-200b-3p
- hsa-miR-193b-3p
- hsa-miR-124-3p
- hsa-miR-208a-3p
- hsa-miR-23b-3p
- hsa-miR-18a-5p
- hsa-miR-302a-3p
- hsa-miR-31-5p
- hsa-miR-181b-5p
- hsa-miR-130a-3p
- hsa-miR-24-3p
- hsa-miR-15b-5p
- hsa-miR-342-3p
- hsa-miR-137-3p
- hsa-miR-101-3p
- hsa-let-7b-5p
- hsa-miR-30a-5p
- hsa-miR-29c-3p
- hsa-miR-106a-5p
- hsa-miR-22-3p
- hsa-miR-935
- hsa-miR-203a-3p
- hsa-let-7f-5p
- hsa-miR-221-3p
- hsa-miR-20b-5p
- hsa-miR-17-5p
- hsa-miR-9-5p
- hsa-miR-877-3p
- hsa-miR-181a-5p
- hsa-miR-21-5p
- hsa-miR-3934-5p
- hsa-miR-505-3p
- hsa-miR-423-5p
- hsa-miR-1229-3p
- hsa-miR-26b-5p
- hsa-let-7c-5p
- hsa-miR-301a-3p
- hsa-miR-93-3p
- hsa-miR-107
- hsa-miR-26a-5p
- hsa-let-7d-5p
- hsa-miR-98-5p
- hsa-miR-484
- hsa-miR-19a-3p
- hsa-miR-18b-5p
- hsa-miR-196a-5p
- hsa-miR-146b-3p
- hsa-miR-424-5p
- hsa-miR-149-5p
- hsa-miR-122-5p
- hsa-miR-375-3p
- hsa-miR-7-5p
- hsa-miR-100-5p
- hsa-miR-193a-3p
- hsa-let-7e-5p
- hsa-miR-106b-5p
- hsa-miR-185-5p
- hsa-miR-744-5p
- hsa-miR-296-3p
- hsa-miR-132-3p
- hsa-miR-125a-5p
- hsa-miR-532-3p
- hsa-miR-205-5p
- hsa-miR-106b-3p
- hsa-miR-335-5p
- hsa-miR-103a-3p
- hsa-miR-182-5p
- hsa-miR-423-3p
- hsa-miR-155-5p
- hsa-miR-633
- hsa-miR-34a-5p
- hsa-miR-503-5p
- hsa-miR-200a-3p
- hsa-miR-625-5p
- hsa-miR-214-3p
- hsa-miR-19b-3p
- hsa-miR-192-5p
- hsa-miR-215-5p
- hsa-miR-151a-3p
- hsa-miR-93-5p
- hsa-miR-302b-3p
- hsa-miR-30d-5p
- hsa-miR-378a-3p
- hsa-miR-99b-5p
- hsa-miR-146a-5p
- hsa-miR-30c-5p
- hsa-miR-373-3p
- hsa-miR-302d-3p
- hsa-miR-27b-3p
- hsa-miR-338-3p
- hsa-miR-194-5p
- hsa-miR-204-5p
- hsa-miR-652-3p
- hsa-miR-1226-3p
- hsa-let-7i-5p
- hsa-miR-138-5p

microRNA set: GO0032355 response to estradiol stimulus
